DA5(WBbt:0004863)
Caenorhabditis elegans, WormEnrichr library Anatomic Associations WormBase 2018

Set type: genes associated with an anatomical structure

Genes (9):
crim-1, unc-53, unc-17, ace-2, cfi-1, unc-129, dbl-1, coq-8, cho-1
